Organism: Homo sapiens
Source: miEAA, miRTarBase mature

microRNAs (25):
hsa-miR-4707-3p, hsa-miR-1200, hsa-miR-6791-3p, hsa-miR-6747-3p, hsa-miR-6869-5p, hsa-miR-6858-3p, hsa-miR-4662a-5p, hsa-miR-4676-5p, hsa-miR-4258, hsa-miR-660-3p, hsa-miR-4722-3p, hsa-miR-1303, hsa-miR-4279, hsa-miR-552-3p, hsa-miR-4324, hsa-miR-4716-5p, hsa-miR-197-3p, hsa-miR-193b-5p, hsa-miR-1976, hsa-miR-6829-3p, hsa-miR-544b, hsa-miR-764, hsa-miR-6727-3p, hsa-miR-575, hsa-miR-483-5p

microRNA set: ZNF677
